Organism: Macaca mulatta
Source: Gene Ontology annotations
Aspect: cellular component
Evidence codes: IBA biological aspect of ancestor; IEA electronic annotation

Genes annotated directly (3):
- INSIG1 (insulin induced gene 1): part of, IBA; IEA
- INSIG2 (insulin induced gene 2): part of, IBA; IEA
- SREBF2 (sterol regulatory element binding transcription factor 2): part of, IEA

GO term: SREBP-SCAP-Insig complex
A protein complex formed by the association of sterol regulatory element binding protein (SREBP), SREBP-cleavage-activating protein (SCAP), and an Insig protein (Insig-1 or Insig-2) in the ER membrane.
Identifier: GO:0032937
Parent terms: is a membrane protein complex; is a endoplasmic reticulum protein-containing complex; part of endoplasmic reticulum membrane
